ZNF320 human tf ARCHS4 coexpression
Homo sapiens, Enrichr library ARCHS4 TFs Coexp

Set type: genes whose expression correlates most with the named gene across public RNA-seq samples
Resource: http://amp.pharm.mssm.edu/archs4

Genes (299):
ABC7-42404400C24.1 ABC7-42418200C9.1 ABHD18 AC006509.7 AC008686.1 AC073065.3 AC110926.4 AC111200.2 AC156455.2 ADAMTS4 ADAMTSL3 ADGRD2 AFMID AGO3 AL354828.2 ALG14 AMD1P4 AP006285.1 AP006285.2 AP1M1 AP1S3 AP4S1 APOBEC3D APOOL ASB3
ASTN2 ATP1A4 BCDIN3D BTBD7P1 BTBD9 C15orf40 C2CD3 C2orf81 C2orf92 C4orf36 C5AR2 CACNA1A CATSPER2 CATSPERB CCDC122 CCDC90B CCNB3P1 CDKL1 CDKL5 CEACAM22P CENPK CEP112 CFAP74 CFAP92 CFAP97D1
CHRNA7 CHST12 CHST5 CHST6 CMB9-22P13.1 CMC2 CNKSR3 CNR2 COL28A1 CRPPA CRX CTC-281F24.3 CTD-2245F17.3 CTD-2331H12.8 CTD-2521M24.4 CYB5R5 CYSLTR1 DCUN1D3 DISP2 DMAC2L EFCAB11 EMX2 F2RL3 FAM153CP FAM221A
FAM228B FBXL18 FBXL20 FBXO48 FRMPD1 FTO FUT2 GALR1 GBP1P1 GCM1 GEMIN6 GNRHR2 GRAMD4P3 GTF2IP7 GTF2IRD2 GYG2P1 HCAR1 HELB HERC2P5 HERC2P8 HMGB1P39 HMGN1P14 HNRNPA1P54 HYKK HYPK
IZUMO2 KAT7 KB-1980E6.2 KCNE4 KCTD19 KIF6 KIR3DX1 KPNA5 LINC02210 LIPC LPIN3 LRRC37A LRRC57 LRRC74B LRTM1 LRTOMT LYPD5 MARVELD2 MARVELD3 MCF2L2 METTL2B MGAT4C MGC2752 MIX23 MIXL1
MMACHC MOGAT3 MORN3 MPLKIP MPV17L MRPS17P1 MSH5 MTHFD2P1 MTO1 MYO3B NDUFV3 NEK8 NIFKP4 NKAP NPFFR1 NSRP1 NUGGC OAZ3 ODF2L OLA1P2 OLA1P3 OPA3 OPHN1 OR7D2 ORC4
PCDHA10 PCDHA4 PCDHA9 PCDHB1 PCDHB13 PCDHGA6 PCNX2 PDE11A PDE4C PDGFA PDZD7 PEX26 PGBD4 PKD1L2 POU2F3 PPARA PPP5D1P RAD51D RAD52 RASGRP3 RBM22P2 RILPL1 RIPPLY3 RNFT2 RP1-296G17.3
RP1-34L19.1 RP11-111M22.2 RP11-113I24.1 RP11-153I24.5 RP11-153M7.3 RP11-15G8.1 RP11-270M14.1 RP11-286N22.8 RP11-2I17.1 RP11-307A17.2 RP11-331G2.6 RP11-350G24.2 RP11-354K4.1 RP11-473P24.2 RP11-484L7.1 RP11-507M3.1 RP11-570L14.1 RP11-583F2.1 RP11-586D19.1 RP11-648O15.1 RP11-74M13.4 RP11-93O17.2 RP4-701O16.5 RP5-1000K24.2 RPS6KA5
RSKR RSRC1 SBF2 SCAND2P SCLY SENP7 SH2D3A SHE SHISA9 SHOX SLC14A2 SLC25A16 SLC25A48 SLC35E3 SLC36A2 SLC60A2 SLC9A4 SPACA6 SPATA4 SPC25 SPINK9 SPRYD4 STPG1 SUZ12P1 TBC1D8B
TCEANC2 TFAP4 TLCD2 TMEM116 TMEM192 TMEM212 TMEM213 TMEM266 TMEM68 TRIM41 TRIM72 TRIM73 TSLIG3C UBTFL11 UBXN2A UQCRHL USHBP1 USP8 WDPCP WTIP XKR9 XPNPEP3 YIPF4 YWHAQP5 ZBTB20
ZBTB25 ZBTB8A ZBTB8B ZC3H11D ZC3H8 ZDHHC15 ZKSCAN3 ZNF225 ZNF26 ZNF268 ZNF273 ZNF283 ZNF333 ZNF347 ZNF382 ZNF383 ZNF397 ZNF426 ZNF431 ZNF445 ZNF506 ZNF527 ZNF554 ZNF556 ZNF562
ZNF587 ZNF605 ZNF66 ZNF665 ZNF674 ZNF688 ZNF70 ZNF713 ZNF716 ZNF726 ZNF766 ZNF774 ZNF785 ZNF788P ZNF793 ZNF8 ZNF814 ZNF829 ZNF844 ZNF850 ZNF891 ZNF969P ZNF99 ZSWIM1
